# Oral Mucositis

Organism: Homo sapiens
Source: Enrichr library DisGeNET
Set type: genes associated with a disease
Resource: https://www.disgenet.org

Genes (13):
IFNA2, MTHFR, ALB, CYP2B6, CSF3, H2AX, FGF7, TNF, ABCC2, DMRTA1, TFF3, NBN, XRCC1
